ZNRF2
Homo sapiens, miEAA, NPInter mature

microRNAs (84):
- hsa-miR-100-5p
- hsa-miR-1184
- hsa-miR-126-3p
- hsa-miR-1301-3p
- hsa-miR-130b-3p
- hsa-miR-1323
- hsa-miR-139-3p
- hsa-miR-143-3p
- hsa-miR-145-3p
- hsa-miR-146a-3p
- hsa-miR-146b-3p
- hsa-miR-202-3p
- hsa-miR-204-5p
- hsa-miR-211-5p
- hsa-miR-2110
- hsa-miR-221-3p
- hsa-miR-223-3p
- hsa-miR-27a-3p
- hsa-miR-27b-3p
- hsa-miR-302b-3p
- hsa-miR-302d-3p
- hsa-miR-3116
- hsa-miR-3147
- hsa-miR-3163
- hsa-miR-3183
- hsa-miR-324-3p
- hsa-miR-331-3p
- hsa-miR-34a-3p
- hsa-miR-369-3p
- hsa-miR-370-3p
- hsa-miR-374a-3p
- hsa-miR-374b-3p
- hsa-miR-410-3p
- hsa-miR-4271
- hsa-miR-4275
- hsa-miR-4282
- hsa-miR-4287
- hsa-miR-4293
- hsa-miR-4311
- hsa-miR-4326
- hsa-miR-4328
- hsa-miR-466
- hsa-miR-490-3p
- hsa-miR-495-3p
- hsa-miR-501-3p
- hsa-miR-516b-3p
- hsa-miR-518c-3p
- hsa-miR-548a-3p
- hsa-miR-548a-5p
- hsa-miR-548b-3p
- hsa-miR-548c-3p
- hsa-miR-548d-3p
- hsa-miR-548e-3p
- hsa-miR-548f-3p
- hsa-miR-548h-5p
- hsa-miR-548i
- hsa-miR-548j-5p
- hsa-miR-548k
- hsa-miR-548l
- hsa-miR-548m
- hsa-miR-548n
- hsa-miR-548o-3p
- hsa-miR-548t-5p
- hsa-miR-548w
- hsa-miR-548x-3p
- hsa-miR-551b-3p
- hsa-miR-559
- hsa-miR-570-3p
- hsa-miR-582-3p
- hsa-miR-590-3p
- hsa-miR-596
- hsa-miR-600
- hsa-miR-618
- hsa-miR-619-3p
- hsa-miR-629-3p
- hsa-miR-642a-5p
- hsa-miR-655-3p
- hsa-miR-7-1-3p
- hsa-miR-7-2-3p
- hsa-miR-7153-5p
- hsa-miR-766-3p
- hsa-miR-891b
- hsa-miR-935
- hsa-miR-944
